Organism: Mus musculus
Source: Enrichr library TargetScan microRNA 2017
Set type: predicted targets of a microRNA
Resource: http://www.targetscan.org/

Genes (1964):
Ctc1, F9, Mtmr10, Nucks1, Macroh2a1, Wnk3, C10ORF62, Mcc, Prr18, Slc5a12, Dcaf12, Tnks2, Gng2, Rubcnl, C15ORF52, Cdk2ap2, Gys2, Pfdn1, Nod1, Emcn, Ttc33, Rbmx, Uqcrb, Vnn1, Fgf1,
Ubxn2a, Ids, Mtdh, Eml3, Sacm1l, Wdr41, Zbed4, Stx1b, Parn, Akr1d1, Rbpms, Epo, Mapkapk2, Sec23a, Xpnpep3, Hadha, Vopp1, Mccc2, Itgb8, Fbxo46, Cep120, Atp2b2, B4galt5, Fyco1, Kcnq5,
CAPN14, Tmem186, C11ORF57, Zfp592, Zfyve1, Plekha8, Adgrg6, Rnase11, Neurl1b, Rab40b, Tigit, Tmem229b, St8sia4, Rlim, Kctd12, Hes6, Abat, Phlda1, Cyb561d1, PBOV1, Dcun1d5, Rsph6a, Reep3, C2ORF71, Dhtkd1,
Tex35, Ptprd, Hsdl1, Akap7, Insyn2b, Slu7, Rbak, Plod2, Hnrnph3, Slc7a11, Slc11a2, Mucl3, Snx19, Gba2, Zbtb7c, Taf2, Ank, P2rx1, Arl8b, Tnrc6b, Tmprss11e, Ica1, Kctd15, Lpar6, Hapln1,
B4galt6, Tnpo3, Got2, Epha8, Mtus1, Lin28b, Ccdc50, Spats2l, Fbxw7, Golm2, Mtmr12, Slc35a5, Lamp2, Lhx1, Glyr1, Toe1, Stam2, Tmod1, Gpam, Gria1, Lrrcc1, Cgn, Grip1, Pfkfb2, Tktl2,
Vgll3, Rabgef1, Dnajc5, Sync, Bclaf1, Cdc42ep3, Canx, Lpl, Mal, Itgb3, Gpr83, Tbcel, Plagl2, Epb41l1, DAZ3, Tnfsf15, Capstert, Mospd1, Diablo, Mef2d, Hdx, Gpr55, Slc8a1, Jazf1, Tbc1d30,
Matr3, Cit, Cd93, Trdmt1, Wdr72, Set, Rps6ka2, Kcnq3, Rab6b, Nlrc3, Stat1, Insr, Cpeb1, Myo5c, Spn, Pnma8b, Atxn2, SLC2A4RG, Prxl2b, Pcdha11, Exph5, Api5, Pcdha1, Fam169a, Bod1,
Tmed5, Padi2, Zfp865, Fam3a, Wwp2, Smim12, Ntrk3, Vars1, Ddx6, ARL17A, LINC01465, Tulp3, Klhl4, Mpped2, Hnrnpa1, Il5, Spire1, Dusp23, Sap30bp, Srxn1, Evi2a, Abcc9, Pcdhga11, Foxn4, Usp37,
Ccnyl1, Tmem161b, Hrct1, Arl8a, Chrna7, Camsap1, Sim2, ZNF585B, Gspt1, ZNF275, Dlx4, Cacnb2, Qprt, Ms4a2, ZNF3, Ms4a14, Agfg2, Fshr, Mylk4, Erp44, Uxs1, Scn3a, Gna14, Lmtk2, Mon2,
Aars2, Efnb3, Jmy, Isoc1, Unc5d, Elavl3, Urod, Slc25a44, Nrip1, Lyrm4, Btla, Spin1, Cdk12, Igf2bp1, Vash1, Rims2, Ndufaf4, Klhl26, Nudt16, Cxadr, Col4a6, Ppp2ca, Creb3l2, Atxn7, Cyb5r3,
Nipal1, Nr1h3, Ldb1, Adamts3, Zbtb34, Dclre1b, St6galnac2, Gpr26, Max, Pik3c2a, Rbm24, Rap2a, Map1lc3b, Pbx1, Kansl3, Cmklr1, Scn2b, C2ORF88, Maml3, Psd4, Pou2f1, DAZ2, Muc20, Ptprt, Adcy7,
Gbp2b, Snx27, KRTAP4-3, Astn1, Hexim1, Map3k3, Mmp13, Ankrd34a, Tex29, Aplnr, Fras1, Mbtps2, Nudt16l1, Prrx1, Ccdc97, Rragd, Pard3b, Klhdc3, Myh15, Ccdc134, Clxn, Cox15, Gnal, Slc35d1, Cd44,
Pgm2l1, Vwa8, Hmgcl, Sema3c, Zbtb5, Nedd4l, A1cf, Tjp2, Htra3, Dpp6, Senp1, Rpp30, Nampt, Klhl7, Tab1, Pgp, Vps26a, Taok1, Pcdha8, C14ORF39, Ptges, Prrg3, Kcnc2, Stxbp5l, Rhobtb1,
Arih1, Ehd3, Runx1, Mier1, Slc25a11, Gpatch8, Hic2, Hacd3, Psma5, Mr1, Bmp3, Ccdc85c, Chd1, Mtf1, Adamts5, Adamts1, Icos, Kcnma1, Pikfyve, Pdpk1, Apob, Snx11, Nrp1, Naga, Mical3, Zfp90,
Metap1, Ccny, Slc35c1, Ephb4, Dzip1, Aldh1a1, Smim15, Zkscan1, Srcin1, Slc22a3, Btbd9, Brinp1, Homer1, Uhrf1, Tgif2, Cacna1b, Rgcc, Pcdhb9, Arhgap42, Tmem26, C14ORF37, Tmcc3, Synpo2, Fut4, Oga,
P2rx2, Ccna2, Map3k7cl, Atg13, Klhl24, Wbp1l, Fbxo32, Cntln, Abcc3, Nin, Ulk2, TRIM74, Slc4a10, Epn3, Postn, SIAH1, Bmp6, Xiap, Gdf11, Col9a1, Cftr, Pabpc1l2b, Tcaf1, Lzts1, Accs,
Ap1ar, Ddo, Dph6, Sgcb, Nt5dc3, Mad2l1, Rnd3, Snx4, Plat, Epn2, Slc1a1, Akap6, Grsf1, Kpna3, Baiap2, Churc1, Susd1, Aoc3, Zic4, Afap1l1, Slc46a1, Emp1, Krt76, Asb1, Ntm,
Slc22a8, Frmd6, Egr3, Gnl1, Yap1, Fam133b, Akt3, Ahctf1, Atp2b4, Rhoj, Tmem164, Cd300lf, Khdrbs1, Foxg1, Evi5, Zmym2, Frk, Tox, Rgs21, Sgsm3, Tmem38a, Tmem127, Cnot4, Syt12, Fbn1,
Ypel2, Camk2g, Xylt2, Qki, Rbm18, Tor2a, Bcat1, Nptxr, Nufip2, Klf17, Cd96, Brd3, Mid2, Csdc2, Fnbp1l, Zc2hc1a, Pla2g5, Prtg, Fam168a, Mybl1, Dnajc27, Dip2b, Meis2, Gas2, Neto2,
Zdhhc8, Igf2bp3, Btbd1, Ank3, Dpp3, Lpin3, Bmpr1b, Ctdsp1, Unc5c, Nsfl1c, Rassf8, Mettl8, Rps6kl1, Nrsn1, Dio2, Casp8ap2, Sash1, Lrch1, Caprin1, Il18rap, Nus1, Tafa3, Fbrsl1, Surf6, Gemin8,
Osbpl11, Bmpr1a, Cks2, Slc26a8, Gnpda1, Pak2, Mthfd1l, Mecp2, Atf7, Mrpl1, Plekhg1, Txk, Ubfd1, Arhgef3, Dnmt3a, Cd68, Glyat, Ano8, Nubp2, Myct1, E2f6, Tmem45b, Dhx33, Casc3, Psd3,
DAZ4, Arhgap32, Maoa, Ikzf1, Myb, Zmiz2, Usp46, Il22, Exoc7, Pyroxd1, Man1a, Alx4, Dcaf11, Cyp27a1, Pde3b, Cyb561a3, Chtf8, Gpr155, Map1b, Eif2ak1, Adar, ZNF397, Nrxn1, Mrps25, Gbp5,
Insyn2a, Bex3, Mavs, Utp15, Slc1a2, CHRFAM7A, Neurod4, Pcnx4, Fut8, Pakap, Trpm3, Tmod2, Ptar1, Per3, Mrpl35, C1QTNF8, Cep350, Hcn4, Slc13a5, Asxl3, Magi3, Pmp2, Pcbd1, Ttc14, Ppil6,
Abhd17c, Snx13, Osmr, Kcna2, Rasd2, P2ry2, C3ORF18, Kcnk3, Cngb3, Sik2, Dnai4, Shisa4, Rfc3, Sh3tc2, Map10, Ncam1, Rbsn, Cdcp1, Xylt1, Slc25a15, Tmem39a, Ric3, Rab10, Gpr12, Slc23a1,
Pcdhb16, Mfap3l, Ubxn10, Zfp704, Serinc5, Mre11a, Timm22, Robo2, Ovgp1, Gnas, Csrnp3, Wdr17, Rnf222, Zdhhc20, C3ORF58, Rbbp9, CES3, Gabra5, Vps36, Ahcyl2, C3CER1, Bet1l, Abr, Cxcl12, Reps2,
Aldob, Daglb, Srp72, Fcgr2b, Ncbp2, Trub1, Emp2, Cep43, Unc45b, Slc22a7, Msx2, Loxl3, Gpr39, Hs2st1, Rbbp4, L3mbtl4, Neto1, Cdv3, Mthfr, Gimap4, Nup188, Aff3, Nhlrc4, U2surp, Lcor,
Apaf1, Sgcd, Sptb, Clmn, Ccdc152, C16ORF82, Eda2r, C6, Pygb, Rasgrf1, Gk5, Pdha1, Map4, Hs6st3, Crebzf, Slc10a1, Sec31b, Crtam, Dusp16, Lep, Snx30, Grik3, Pax8, Slc39a14, Gab1,
Adipor2, Gins4, Arid5b, Heg1, Sltm, Nek8, Dgki, Mmp24, Ints6l, Rgs4, Taf1, Smad3, Stim2, Cables2, Adam12, Fbxo33, Stx17, Vtcn1, Lbr, Onecut2, Pitpna, Pus7l, Nemp2, Rock2, Runx2,
Fam114a1, Synj1, Urb1, Bhlhe40, Krt6b, Adamtsl1, Dynlt3, Msl3, Elavl1, Insl6, Slc36a2, Stpg1, Arhgef37, Hnrnpa2b1, Dlg2, Faim2, Rnf144a, Kat7, Clec7a, Syt6, Slc16a12, Hs3st2, Arl2bp, Ikzf4, Pi4k2b,
Mbd4, Extl1, Bmp7, Rgs3, Atg2b, Pnma5, Fkbp15, Adam19, Faap20, Tapt1, Tab2, Selenop, Dcp2, Zfp106, Rev1, Elf5, Slc17a6, Raver1, Dlg3, Ryr3, Ncoa7, Sort1, Jrk, Rap1gap2, Hspa12b,
Sumo1, Il1rap, Vwc2l, Apba1, Rapgef1, Fut9, Anpep, Adad2, Rhoq, Tspan33, Plekhm3, D630045J12Rik, Scn2a, Snai1, Ccnt2, Septin8, Brwd1, Castor2, Thrb, Spry4, Wdtc1, Nfyc, Arpp21, Kcna1, Sdha,
Opcml, Zfpl1, Cdh15, Hephl1, Ptgfrn, Rfx7, Zeb1, Nod2, Rxra, Cdh8, Esm1, Trp73, Coq10b, Ipo9, Mgat4a, Hipk3, Dab1, Atxn1, Smc1a, Pcdh19, Peg3, Aff2, Cc2d2a, Ammecr1l, Slc10a7,
Bace1, Cpa4, Ndst3, Scfd2, Dpysl2, Patz1, Pcdha2, Yipf6, Myrip, Cxcr2, Alg1, Cx3cr1, Ncbp1, Map2k6, Pla2g2f, Socs3, Prickle2, Kcnc1, Acsl3, Bnip3l, Usp45, Kif1b, Spty2d1, Ing3, Atp6v1e1,
Morf4l1, Gjd3, Tmem87a, Nav3, Hey2, Ufm1, Armc1, Ctdspl2, Gabre, Fstl1, Mepe, Trim37, Hook3, Gpr179, Bmp1, Lamc2, Ell2, Nr2c1, Jmjd8, Zfp518b, Apool, C21ORF91, Irf2bp2, Angpt1, Mip,
Ube2g2, Pou3f2, Kif26a, Arrdc4, Sorcs2, KIAA0100, Mtmr7, Sel1l3, Trim39, Col4a3, Etf1, Krr1, Pfkfb3, Ltb4r1, Vps53, Brinp2, Mgll, Inava, Celf6, Il6ra, Larp4b, Acvr2a, Ciao1, Cmpk1, Ldlrad3,
Nufip1, Ammecr1, Rpgrip1l, Slc30a6, Epb41, Cdc14a, Srp19, Ipmk, Nip7, Zc3h6, Atg5, Slc26a2, Dram1, Klf9, KIAA0754, Rabep1, Adamts2, Ccdc117, Nfic, Itprip, Prrg1, Ppm1a, Slc22a23, Eif3j1, Dpy19l3,
Twsg1, Shc3, Gfra1, Rsad2, Lrrc58, Npnt, Ubqln4, Tacr2, Tmem51, Sox6, Rapgefl1, Grb10, Nudt4, Zc3h4, Ubn2, Elk4, Vcf1, Fkbp9, Naa38, Tspan18, Kcnv2, Cald1, Cirsr, Neo1, Crhr2,
Slc25a42, Rgs7bp, Strn, Stk24, Rbm42, Mctp2, Bcl11a, Dixdc1, Sertad4, Ucp3, Ppp1r12a, Pdrg1, Cntd1, Hectd3, Dpf3, Aimp2, Bcl2, Sytl3, F13a1, Pdss2, Cdc16, Akap5, Rab15, Crebrf, Rbp7,
Aida, Muc15, Cutc, Pirt, Cd3e, Lmo4, Pxylp1, Fancl, Smim19, Ptn, Creld1, Atp8b4, Zcchc14, Eif3i, Negr1, Prr9, Zbtb41, Laptm4b, Asph, Rab1a, Cbfa2t3, Cpne8, Grin2b, Gja4, Phc3,
Sox17, Mafb, Wdr33, C5ORF56, Shank3, Lclat1, Trim66, Ebf1, Bckdhb, Macc1, Adgrf2, Hmx2, Bag4, Myo6, Tsc22d1, Serpinh1, Chml, Myo3b, St7l, Lrrc75a, Ascc3, Cpm, Tmem106b, Dnm1l, Tia1,
Otulin, Shroom2, Zfyve16, Inka2, Smco3, Prune2, Elovl4, Gphn, Pten, Tep1, Wdr82, Col9a2, Cimap1d, Nr3c1, Pcdha4, Gtpbp10, Exog, Supt4a, Rab35, Rps6ka6, Slc17a8, Yy2, Cry2, Tbc1d2b, Hoxd3, Nfatc3,
Cp, Traf3, Fmn2, Trak2, Ttc39c, Traf7, Pcdhac1, Nacc2, Vat1l, Agr2, C17ORF58, Gna13, Cobl, Iffo2, Gch1, Sh3rf3, Tfdp1, C14ORF28, Hhat, Thbs2, Neurog2, Coa7, Masp1, C8ORF86, Mlec,
Ehhadh, Rsu1, Mbnl3, Mfsd8, C1galt1, Bbof1, Zdhhc17, Rasal2, Fstl5, ZNF192P1, Htr2c, BEX5, Tab3, Arhgef7, Coro6, Tmem169, Pld1, Zc3h15, Mphosph6, Grm6, Aak1, Tbl1x, Dsg3, Brk1, Mybph,
Gria4, Pabpc1l2a, Hdac2, Ago1, Pkia, Git1, Nxf1, Armcx3, Nedd1, Egfl6, Cerk, pc, Arid4a, Cdkn2b, Sh3bp2, Marchf1, Akap13, Smad4, Ldlrap1, Mettl15, Sema3e, Dcaf8, Stoml3, Sh3bp4, Dagla,
Ktn1, Stmn3, Cyp1b1, Nsd1, Npy2r, Bcl9, Cd99l2, Mtx3, Il12b, Dennd1b, Egln1, Nrxn3, Flrt2, E2f2, Mcph1, Idh3a, Gldn, Heatr1, Wls, Klhl23, Vav3, Pou2f2, KIAA1147, Cyria, Secisbp2l,
Fosl1, Vezf1, Pmepa1, Frzb, Arhgap24, Klhl25, Brap, Orai2, TRIM73, Trio, Klhl31, Bpifa1, Entr1, Abhd3, Tatdn2, Phip, Crebbp, Agps, Parva, Ptger2, Prkar2b, S100b, CXORF40A, Psen1, Mief1,
Ralgps2, Igf2bp2, Atg16l1, Slc25a24, Colgalt1, Spryd3, Atat1, Slco2a1, Ankrd52, Bach1, Cacna1h, C20ORF194, Rras2, Hprt1, Ndufc2, Traf1, Psat1, Nxf3, Dcx, Cab39, Samd4, Fgd4, Lactb2, Xrra1, Ttbk1,
Pip5k1a, Syncrip, Prr3, Zfp217, Gnb4, Ankrd6, Scrn1, Fam171a1, Usp54, Adap2, Zic5, Shisa9, Six3, Lrrtm3, Krt31, Lifr, Dsg4, Ypel1, Gfod1, Map3k12, Yes1, Nrbp2, Osbpl6, Clec5a, Elmo1,
CT45A5, Fan1, Ppp1r3d, Fmr1, Itpk1, Naip1, Sh3glb1, Eya4, Rb1, Zcchc2, Plekhb2, Agmo, Gzf1, Ppm1e, Rbm12, Srgap1, Siah2, Akap11, Taf4, Mex3a, Syt10, Higd2a, Gabra4, Nipa2, Synpo,
Mtmr1, Prlr, Kif21b, Aqp1, Pex19, Tbc1d8b, Ntn1, Hoxb4, C22ORF46, Derl3, Nptx1, Itih5, Tox2, Col23a1, Zkscan5, Ythdf3, Lnx2, Mtmr9, Ttc9, Fbxl16, Slc39a10, Map3k2, C1ORF198, Zbtb1, Tspyl2,
Ank2, Grip2, Mrnip, Mllt6, Sh3pxd2a, TTC31, H3f3a, Trhde, Rims3, Maf, Wnk4, Mzt1, Gne, Fstl3, Zxdc, Piwil2, Arap1, Tmem121b, Selenof, Tdrkh, Rpsa, Irf4, Nalcn, Slc19a3, Gabrg2,
Plcl1, Vamp4, NOMO3, Vangl1, Fmn1, Vdr, Lrrc3, Col22a1, Eogt, Ptpn22, Tmem33, Rnpc3, Utrn, Pcdha12, Hr, Fen1, Atp2b1, Tsn, Rbm44, Hcn3, Srsf3, Dnmt3b, Dpy19l2, C19ORF47, Chst11,
Tmem135, Ago2, Epg5, Heyl, C17ORF47, DAZ1, PLAC4, Slc41a2, Pcdh7, Spopl, Megf10, Zmat2, Morn4, Kcnn3, Fam117b, Kdm6b, Rbm33, Psap, Lrrn1, Kcnd1, Crtap, Nrg3, C18ORF25, Csnk1g3, Katnal1,
Pgm2, Fbxo9, Aplp2, Eif1ax, Tspan12, Smap2, Scn1a, Sox5, Mafg, Gtf2h5, Zc3hav1, Cnga1, Spry2, Hip1r, St8sia1, Il19, Pigk, Srgap2, Ndufaf7, Pot1a, Zfp24, Mgam, Ca10, Snx29, Sin3a,
Hnrnpa3, Errfi1, Rmdn3, Stard7, Akna, B3gnt9, Iars2, Gpc1, Pex26, Zmat4, Htr7, Terf2, Trim9, Cd2ap, Scn8a, Nr2f6, Stom, Ppara, Rab11fip2, Ccdc141, Rbm41, Jph1, Bbx, Arhgap10, H2ac6,
Chac2, St8sia2, Kifc2, Snapc1, BAGE, Cass4, Aldh5a1, Rbfox1, Ric1, Itga10, Mob1b, Nup153, Mbnl2, Prkd3, Mprip, Gpr137c, Tll1, G0s2, Slc25a53, Glra2, Tmprss15, Fxyd6, B3galt6, Arl5b, Pou4f2,
Fmod, Cmpk2, Slc4a8, Vgll4, Etv1, Lef1, Cog4, Rad52, Mef2a, Hoxa11, Kctd13, Rimkla, Ubqln2, C3ORF52, Plxnc1, Zbtb35, Rcn3, Setx, Slc12a6, Pgap3, Gigyf2, Il11, Tbkbp1, Pde5a, Pi15,
Ap3d1, Arhgef10, Hepacam2, Cidea, Rfx2, Rbms3, Lgi3, Etnk1, Pwwp2a, Zfp407, Tpk1, Gpbp1l1, Ablim1, Phldb2, Snx6, Rbfox2, Prrt4, Pgm1, Tsnaxip1, Mars2, Dusp10, KIAA0930, Rcor3, Tent2, Sap30l,
Dgcr8, Pggt1b, Zfp148, C17ORF107, Tmem184a, Six5, Kcnq1, Pter, Ly86, Sir2l1, Dtx4, Rigi, Bnc2, Enah, Ing5, Pkhd1, ZNF25, C5ORF63, Afg2a, Camsap2, Mturn, Rab3b, Ranbp9, Foxred2, Mal2,
Lgsn, Pcdha10, Nlgn1, Chrna2, Prss33, Slc30a4, Ndufa8, Stc1, Tyrp1, Wdr36, Coq10a, Naa60, Sspn, Pax7, Adap1, Thsd4, Fam8a1, Stx3, Slc38a1, Cd40lg, Rit1, Oxnad1, Dctn5, Slco3a1, Slc26a7,
Bbip1, Slc29a4, Vax1, Vamp7, Pdk3, Usp9x, Gcdh, Ankrd34c, Ccdc80, Zbtb37, Ophn1, Zfhx3, Prepl, Cd86, Rab42, Scai, Slc10a4, Igf2r, Smad9, Slc7a14, Cyb561, Ccnd2, Eml4, Sanbr, Adamdec1,
Tshz2, Gja3, Micu3, Loricrin, Wnt9b, Wdr7, Add2, Suv39h1, Rilpl1, Rhob, Plag1, Tprg1, Gng4, Chia1, Kcna3, Klhl28, Cacna1e, Sdk1, Gnai1, Hnrnpk, Ntrk2, Prkca, Ghsr, Cripto, Ccr6,
Dmac1, Tesk2, Cask, Pcdhac2, Hbegf, Kcne3, CT45A6, Slc22a2, Mocs1, Rassf6, Sgip1, Tgm4, Chd9, Naa40, Timm10b, Calml4, Hnrnpl, Gm13377, Nsun7, Mob3b, Runx1t1, Antxr2, Socs2, Nfat5, Fstl4,
Lama1, Zfyve26, Sstr1, C11ORF87, Map9, Stk39, Wdr4, Camk2d, Spock3, Mtmr6, Nxpe3, Lrp8, C7ORF34, Nbea, Ankrd1, Mef2c, Astn2, S1pr3, Mall, Sall1, Atxn2l, Raph1, Ptp4a2, Ctps2, Marchf6,
Klhdc1, Depdc1a, Enpp4, C1ORF27, Prss53, Itga6, Tmem154, Coa5, Galnt2, Papolb, Poldip2, Adgrg5, Ric8b, Snx9, Csrp3, Mkx, Oas1b, Adamtsl3, Phf14, Lekr1, Kcnj9, Lsamp, Polr2c, Plekha2, Zfyve9,
Podxl, Pcdha7, Rims4, Fhdc1, Shtn1, Lrrfip1, Sbsn, Ahnak, Tnks, Gan, Bicral, Txnrd1, Isca1, Kbtbd8, Chchd4, Phf20l1, Psmd6, Atp1b4, Ocrl, Lrrc19, Lhfpl3, Avpr1a, Prkd1, Gbp3, Ugdh,
Dennd4c, Nmnat2, Zdhhc7, Dis3, Tom1l1, Ndfip2, Parm1, Slc39a8, Cdrt4, Stx6, Wipf1, Slc18a1, Uhmk1, Ccdc93, Ptgfr, Selenot, Sema3b, Arel1, Slc31a1, Pcdha9, Slk, Scamp5, Pex11g, C10ORF71, Rbm14,
Cnot7, Styx, Gpalpp1, C12ORF42, Prkcb, Six4, Lrfn2, Tnni1, Ide, Tmem144, Vkorc1l1, Tlr5, Alg10, Socs4, Zfp536, Larp1, Kctd2, Morc4, Acvr1c, C11ORF98, S100pbp, Arrdc3, Znrf3, Cckbr, Foxp2,
Nsl1, Fem1c, Tmem47, Kcns1, Zic1, Amigo2, Cpeb4, Ralbp1, Nudt12, Flywch1, Olig1, Arid3b, Ensa, Prdm2, Krtap3-2, Cdcp2, Auts2, Clspn, AU040320, Trpc5, Ccdc25, Sele, Sbno1, Notch2, Esd,
Ptchd4, Man2a1, Nsd2, Col12a1, Ipo8, C1qtnf7, Gnaq, Vti1a, Zfp318, Mtmr2, Shisa2, Syt2, C11ORF58, Mvb12b, Clstn3, Elmod2, Btbd18, Avpr2, Fubp3, Nebl, Csmd1, Gm39501, Pds5b, Zcchc18, Met,
Pnma2, Kcna6, Sp1, Prkaa2, Msantd3, APCDD1L, Zdhhc15, Pcdhb3, Cd276, Fign, Prpf40a, Pwwp3b, Ccdc149, Mlip, Atxn1l, Helz, Slc39a9, Pcgf5, Nlgn2, Pate4, Tnik, Wdfy3, Abcb8, Uba6, Ube2d3,
Ddit4l, Nfasc, Tipin, Pcdh18, Map7, Tcf7l2, Aff4, Dmd, Kcnh1, Abcb10, Stk40, Mcts1, Jarid2, Foxk2, Ppl, Parp8, Tmem215, Plau, Rptn, Tns1, Epha7, Ptprf, Ifit1, Hsph1, Kremen1,
Elovl2, Nt5c3, Lyve1, St6gal1, Raver2, Clmp, Nup214, Tstd2, Acvr2b, Creb1, Cetn2, Ttc28, Cyth3, Adamts18, Jade1, Ggct, C9ORF66, Bcl2l13, Angel1, Parp14, Suz12, Ift140, Mmd, C15ORF62, Tmem201,
Med26, Ccnjl, Ppp4r4, Erap1, Plk2, Fa2h, Itgav, Zmynd8, Tafa5, Gstm3, Chchd3, Atxn7l1, Pcdha6, Tnfaip1, Septin6, Apobec2, Aicda, Entrep2, Nfya, Psmg4, Ltbp1, Cdon, Dlgap2, Rgs18, Snrnp27,
TMEM257, Nudt19, Dusp1, Ctsa, Ube2ql1, Ldb3, Zfand5, Trim59, Med19, Ucma, Metap2, Rcor1, Slc2a4, Ddx17, Rab27b, LINC01565, Srd5a2, Cisd2, Aldh8a1, Luzp2, Alkbh8, Esrrg, Pdlim3, Nynrin, Ak3,
Sema3d, Acer2, Ppargc1a, Phf24, Myo16, Mpzl2, Gpr158, Ostf1, Ptpro, Calb1, Pgam5, Nalf1, D130043K22Rik, Gsk3b, Plxna2, Sack1d, Jak1, Aar2, Gpr176, Tmem237, Slc2a13, Alkal2, Nr2e1, Aspn, Fmnl3,
Cnot6, Eny2, Memo1, Epha2, Ctnnb1, Desi1, Samd8, Rasa1, GPR89B, Pcdha3, Neu1, Zfp260, Dock2, Chst3, Tubgcp3, Prkag3, Bpnt2, Vip, Sox12, Pianp, Dffa, She, Dlgap1, Rfesd, Creb5,
Tmem63c, Grin2a, Cxcl14, Hdc, Wdfy1, Pik3r1, Nfia, Pclo, Trim14, Pcdha5, P2rx3, Ptger4, ZNF839, Nomo1, Zcchc24, Wdfy2, Ptger3, SETD9, Ubxn2b, Fgf5, Dbx2, Rnf144b, Grm5, Arnt, Dazl,
Rgma, Hecw2, Ylpm1, Ncoa2, Mtss1, Zfp507, Fam110b, Ints2, Tet3, TVP23C-CDRT4, Fry, Champ1

Set: mmu-miR-582-3p
